purine nucleoside metabolic process
Bos taurus, Gene Ontology annotations

The chemical reactions and pathways involving one of a family of organic molecules consisting of a purine base covalently bonded to a sugar ribose (a ribonucleoside) or deoxyribose (a deoxyribonucleoside).

Identifier: GO:0042278
Synonyms: purine nucleoside metabolism
Parent terms: is a nucleoside metabolic process; is a purine-containing compound metabolic process
Child terms with annotated genes: purine nucleoside catabolic process (8); purine nucleoside biosynthetic process (8); purine deoxyribonucleoside metabolic process (5); purine ribonucleoside metabolic process (22)
Aspect: biological process
Evidence codes: IBA biological aspect of ancestor; IEA electronic annotation; ISS sequence or structural similarity

Genes annotated directly (3):
- MACROD1 (mono-ADP ribosylhydrolase 1): involved in, IBA
- MACROD2 (mono-ADP ribosylhydrolase 2): involved in, IEA
- OARD1 (O-acyl-ADP-ribose deacylase 1): involved in, ISS; IBA; IEA

Further genes annotated to more specific terms (24):
ACP3 ADA ADA2 ADI1 ADK AHCY AHCYL2 APIP BLOC1S6 DGUOK E1BA06 ENOPH1 ENPP4 GDA HPRT1 LOC510369 LOC788520 LOC790312 MAPDA MRI1 MTAP NT5C1A PNP URAD
